Organism: Homo sapiens
Source: miEAA, miRTarBase mature

microRNAs (24):
- hsa-miR-1207-5p
- hsa-miR-193b-3p
- hsa-miR-25-3p
- hsa-miR-3127-5p
- hsa-miR-324-5p
- hsa-miR-3918
- hsa-miR-4270
- hsa-miR-4300
- hsa-miR-4436b-3p
- hsa-miR-4441
- hsa-miR-4632-5p
- hsa-miR-4763-3p
- hsa-miR-5591-5p
- hsa-miR-6515-3p
- hsa-miR-6721-5p
- hsa-miR-6726-5p
- hsa-miR-6735-5p
- hsa-miR-6754-5p
- hsa-miR-6821-3p
- hsa-miR-6879-5p
- hsa-miR-7843-5p
- hsa-miR-877-3p
- hsa-miR-920
- hsa-miR-92a-3p

microRNA set: CHCHD10
